cellular response to indole-3-methanol
Canis lupus familiaris, Gene Ontology annotations

Any process that results in a change in state or activity of a cell (in terms of movement, secretion, enzyme production, gene expression, etc.) as a result of an indole-3-methanol stimulus.

Identifier: GO:0071681
Synonyms: cellular response to indole-3-carbinol
Parent terms: is a response to indole-3-methanol; is a cellular response to alcohol; is a cellular response to nitrogen compound
Aspect: biological process
Evidence codes: IEA electronic annotation; ISS sequence or structural similarity

Genes annotated directly (3):
- CTNNB1 (catenin beta 1): involved in, IEA; ISS
- CDH1 (cadherin 1): involved in, IEA
- BRCA1 (BRCA1 DNA repair associated): involved in, IEA
